TSHZ3 (teashirt zinc finger homeobox 3)
Homo sapiens, ChEA3 tissue library, muscle

Content: genes co-expressed with the factor in samples of this tissue

Co-expressed genes (300):
RNF24 ABL1 TMEM248 TGOLN2 CHD3 PARVA MRC2 NEK6 SH3PXD2B SFXN3 TULP3 ACVR1 SLC2A10 LOXL1 PHETA2 MYD88 CNOT12 AIDA SEPTIN11 ADAMTS2 ERLIN1 TRAM2 COL1A2 NUMBL TMEM43
UBE2Z SEC24D DCTD TBC1D2B RRBP1 WIPF1 KDELR2 WASF2 PCDHGC3 AP3S1 CDC25B CLIP3 GNL1 CERCAM CDR2 EHD2 DENND2B SNAI2 GLT8D1 CDC42EP1 PPP1R18 GAL3ST4 MGAT1 SPRED2 TMEM214
DOCK1 TNFRSF1A GNA12 JAM3 CYFIP1 ANKS6 EVC LTBP2 SNX33 SH3GL1 TAGLN2 FAM114A1 HGSNAT ZYX MAPK7 CDC50A CNN3 GNAI2 CD99 CREB3L1 GPR176 B3GNT9 SGCE MYOF NDST1
CALHM2 COL6A2 SEC63 SLC71A2 CLMP ELK3 NFE2L2 PABPC1 ARHGEF2 PLD2 MTHFD1L TCTN3 FRMD6 ECM1 CAPN5 PXDN VKORC1 RUNX1 TRAF7 MARVELD1 TRAM1 SEC61A1 ELF4 RAB13 TTC7A
SPTLC1 TBC1D20 LAMP1 ARHGEF10 CDK2AP1 EFEMP2 NAB2 LTBR SLC25A43 DAB2 COL6A1 MAN2B2 PDLIM4 RCN3 MPZL1 DAP TOR1A FYN C14orf132 DZIP1 GALNT10 CORO1C VDR PRMT2 RARG
SHC1 LAPTM4A MTMR11 GLIPR2 KIF3C ANKRD13A ARF6 RAB34 POGLUT3 SLC35B3 TFE3 ARB2A CLSTN1 TPST1 CHPF2 CHST14 SYDE1 PML MBTPS1 SEC31A EPB41L2 EMILIN1 OSMR SLC9A1 CMTM6
KANK2 STX2 GPR137B SPATS2L CSGALNACT2 ALDH18A1 KDSR CYBC1 TMEM54 TBC1D10A BASP1 NAGK CAMKK2 AMPD2 GNB1 STAT6 POFUT2 CREB3L2 BACE1 RAB5C MXRA8 TIMP2 PPM1M MAN2B1 SHKBP1
BAX STK38 CNN2 RBP5 NLGN2 BET1L NIBAN2 ELOVL5 CTTN SKI MYO1C APPL2 VAV2 BCL2L2 PIAS3 VANGL1 CDC42EP2 CRTAP SLC29A3 TPM4 FKBP9 PIP5K1C TMEM87B RHBDF1 SEPTIN9
AC108463.2 KIF3B RALB SRPX2 C11orf24 PTK7 PI4K2A ANTXR1 LPIN2 RAB11FIP5 CAP1 LRP10 FN1 IMPDH1 XPO6 GLIS2 CYTH3 CABLES1 WWTR1 RPL28 TM9SF1 ARHGDIA TM9SF3 DYNC1LI2 TXLNA
HDAC7 VGLL3 PRRC1 FAM3C TWF1 ITGB5 CCNG2 FGFR1 PCOLCE ALG2 MOB1A PXK MARCKS MICAL1 ROBO3 FCHSD1 CD44 TRIP6 RAP1B ACTR2 G6PD SLC1A5 SLC35C1 SYT11 TRERF1
SLC39A13 SEPTIN2 TWSG1 SSR1 CORO2B NADK CDR2L BNIP3L TBC1D16 SEPTIN10 NHS EMP3 SERP1 EXTL2 CEP164 RP11-1166P10.1 VAT1 ATP6AP2 ATP8B2 P4HA2 ZMAT3 CARHSP1 CTTNBP2NL DGKA CD151
MMP2 SLC10A3 ZSCAN12P1 SURF4 FBLN5 MYO9B DOK1 OSBPL5 PLXND1 BACE2 RAB23 GNG12 ITM2B EDEM1 RIC8A STT3A PGD PLBD2 UBTD2 PKD2 PMM1 GXYLT2 SWAP70 GPX8 PTMS
